Organism: Mus musculus
Source: miEAA, KEGG mature

microRNAs (9):
- mmu-miR-3102-5p
- mmu-miR-3087-3p
- mmu-miR-5101
- mmu-miR-129-5p
- mmu-miR-136-5p
- mmu-miR-155-5p
- mmu-miR-30e-5p
- mmu-miR-3470a
- mmu-miR-223-3p

microRNA set: Riboflavin metabolism
